Organism: Mus musculus
Source: DIANA-TarBase v9

Targets supported by HITS-CLIP (7):
- Abi2 (abl interactor 2)
- P2ry10b (purinergic receptor P2Y, G-protein coupled 10B)
- Ccnd2 (cyclin D2)
- Slc7a1 (solute carrier family 7 (cationic amino acid transporter, y+ system), member 1)
- Nmt2 (N-myristoyltransferase 2)
- Plekhf2 (pleckstrin homology and FYVE domain containing 2)
- Rcor1 (REST corepressor 1)

microRNA: mmu-miR-6345
